CORUM Protein Complexes
Organism: Homo sapiens
Source: Harmonizome
Proteins participating in complexes by manual literature curation

EGFR, SNX1, SNX2, SNX4 (SNX complex (SNX1a, SNX2, SNX4, EGFR))
FHL2, HIPK2, TP53 (FHL2-p53-HIPK2 complex)
PCNA, XRCC5, XRCC6 (PCNA-KU antigen complex)
AK2, CASP10, FADD (AK2-FADD-caspase-10 (AFAC10) complex)
BRAF, RAF1 (RAF1-BRAF complex, RAS stimulated)
LRRC49, NICN1, TPGS1, TPGS2, TTLL1 (Tubulin polyglutamylase complex)
CDCA5, PDS5A, PDS5B, RAD21, SMC1A, SMC3 (CDCA5-PDS5A-RAD21-SMC1A-PDS5B-SMC3 complex)
CCNC, CDK8, MED23 (hMediator complex (MED23, CDK8, CCNC))
HDAC2, MECP2, SIN3A, SMARCA2, SMARCB1, SMARCE1 (SWI/SNF chromatin-remodeling complex (Mecp2, Smarc))
CCNB1, CCNF, CDK1 (CDC2-CCNB1-CCNF complex)
NRP1, VEGFC (NRP1-VEGFC complex, heparin dependent)
DMC1, RAD51 (RAD51-DMC1 complex)
ACTB, EMD, NMI (Emerin-actin-NMI complex)
CCNA2, CDK2 (Ccna2-Cdk2 complex)
CTSG, SERPINA1 (SERPINA1-CTSG complex)
CCNB1, CDK1 (Cdc2-Ccnb1 complex)
DMD, DTNA, DTNB, SNTB1, SNTB2, SNTG1 (Brain-derived dystrobrevin-syntrophin complex)
BRCA1, RAD51 (BRCA1-RAD51 complex; A protein complex that contains BRCA1 and Rad 51, and is involved in the control of recombination and of genome integrity. (Gene Ontology, GO_0070767))
CNKSR1, RAF1 (RAF1-CNK1 complex, RAS stimulated)
CCNA2, CDK2 (CyclinA2-Cdk2 complex; A protein complex consisting of cyclin A2 and cyclin-dependent kinase 2 (CDK2). Cyclins are characterized by periodicity in protein abundance throughout the cell cycle. Cyclin-dependent kinases represent a family of serine/threonine protein kinases that become active upon binding to a cyclin regulatory partner. (Gene Ontology, GO_0097124))
RAD21, SMC1A, SMC3, STAG1 (Mitotic 14S cohesin 1 complex)
ADAR, CDK2 (ADAR1-CDK2 complex)
BIRC5, CDCA8, INCENP (Chromosomal passenger complex CPC (INCENP, CDCA8, BIRC5))
CREB1, FHL2 (FHL2-CREB complex; A protein complex that contains CREB and FHL2, and is involved in transcriptional regulation. (Gene Ontology, GO_0034980))
CTTN, HIP1R (Hip1R-cortactin complex)
CNTNAP1, KCNA1, KCNA2, RTN4 (Nogo-potassium channel complex)
CASP2, RALBP1, TRAF2 (Caspase-2-TRAF2-RIP1 complex)
COG2, COG3, COG4 (COG2-COG3-COG4 subcomplex)
CCNB1, CDK1, GADD45A, PCNA (CDC2-PCNA-CCNB1-GADD45A complex)
BTRC, SKP2, WEE1 (SCF subcomplex (WEE1, SKP2, BTRC))
